GO term: L-proline catabolic process
Species: Arabidopsis thaliana
Database: Gene Ontology annotations
Description: The chemical reactions and pathways resulting in the breakdown of L-proline.
Identifier: GO:0006562
Synonyms: proline breakdown; proline catabolism; proline degradation
Parent terms: is a L-proline metabolic process; is a amino acid catabolic process; is a proteinogenic amino acid catabolic process
Aspect: biological process
Evidence codes: IBA biological aspect of ancestor; IEA electronic annotation; IGI genetic interaction; IMP mutant phenotype

Genes annotated directly (3):
- AT5G38710 (Methylenetetrahydrofolate reductase family protein): involved in, IGI with UniProtKB:P09368 PMID:20403182; IEA; IBA
- ERD5 (Methylenetetrahydrofolate reductase family protein): involved in, IEA; IBA
- ALDH12A1 (aldehyde dehydrogenase 12A1): acts upstream of or within, IMP PMID:15548746 | involved in, IBA
